Disease: agenesis of corpus callosum, cardiac, ocular, and genital syndrome
Species: Mus musculus
Database: Alliance of Genome Resources disease annotations
Description: A syndrome that is characterized by global developmental delay and/or intellectual disability, corpus callosum agenesis or hypoplasia, craniofacial dysmorphisms, and ocular, cardiac, and genital anomalies and that has material basis in heterozygous mutation in the CDH2 gene on chromosome 18q12.
Identifier: DOID:0080948
Synonyms: ACOGS
Parent terms: is a heart disease; is a reproductive system disease; is a syndrome; is a eye disease; is a Agenesis of Corpus Callosum
Evidence codes: IEA electronic annotation

Associated genes (1):
- Cdh2 (cadherin 2): implicated via orthology, IEA based on CDH2 (Hsa)
